Uruguay faciocardiomusculoskeletal syndrome
Homo sapiens, Rat Genome Database disease ontology annotations

A syndrome characterized by distinctive facial appearance, muscular hypertrophy, and cardiac ventricular hypertrophy that has material basis in hemizygous mutation in the FHL1 gene on chromosome Xq26.3.

Identifier: DOID:0112148
Synonyms: faciocardiomusculoskeletal syndrome, Uruguay type; FCMSU
Parent terms: is a cardiomyopathy; is a muscular disease; is a syndrome; is a Facies; is a Multiple Abnormalities
Evidence codes: IAGP association of genotype and phenotype

Genes annotated directly (1):
- FHL1 (four and a half LIM domains 1): IAGP from ClinVar; IAGP from OMIM; IAGP from ClinVar PMID:25741868
